microRNA set: EFHD2
Species: Homo sapiens
Database: miEAA, NPInter mature

microRNAs (19):
- hsa-miR-624-3p
- hsa-miR-141-3p
- hsa-miR-3185
- hsa-miR-186-3p
- hsa-miR-520c-3p
- hsa-miR-516b-3p
- hsa-miR-373-3p
- hsa-miR-562
- hsa-miR-520f-3p
- hsa-miR-487b-3p
- hsa-miR-590-3p
- hsa-miR-126-3p
- hsa-miR-625-3p
- hsa-miR-520e-3p
- hsa-miR-501-3p
- hsa-miR-520b-3p
- hsa-miR-1236-3p
- hsa-miR-516a-3p
- hsa-miR-520d-3p
